GO term: growth factor binding
Species: Macaca mulatta
Database: Gene Ontology annotations
Description: Binding to a growth factor, proteins or polypeptides that stimulate a cell or organism to grow or proliferate.
Identifier: GO:0019838
Parent terms: is a protein binding
Child terms with annotated genes: insulin-like growth factor binding (17); fibroblast growth factor binding (20); interleukin-1 binding (5); interleukin-11 binding (1); interleukin-2 binding (3); interleukin-6 binding (2); interleukin-9 binding (1); hepatocyte growth factor binding (1); vascular endothelial growth factor binding (4); neuregulin binding (5); neurotrophin binding (8); platelet-derived growth factor binding (11); epidermal growth factor binding (3); transforming growth factor beta binding (19)
Aspect: molecular function
Evidence codes: IBA biological aspect of ancestor; IEA electronic annotation

Genes annotated directly (3):
- ACVR1B (activin A receptor type 1B): contributes to, IEA
- ERBB2 (erb-b2 receptor tyrosine kinase 2): contributes to, IEA
- TGFBR1 (transforming growth factor beta receptor 1): contributes to, IEA

Genes annotated directly: enables, IBA; IEA (5):
GHRHR, KDR, KIT, FLT4, FLT1

Genes annotated directly: enables, IBA (5):
FGFBP2, FGFBP1, FGFBP3, CSF1R, FLT3

Genes annotated directly: enables, IEA (14):
ACVR1, ACVR1C, ACVR2A, ACVR2B, EPHA2, EPHA7, EPHA8, ERBB3, IL6ST, LIFR, NKD2, NOG, NRP1, OSMR

Further genes annotated to more specific terms (83):
CXCL13, IGFBP2, IGFBP4, COL1A2, IL1RN, IGF1R, SHC1, GPC1, TGFBR3L, THBS1, LTBP3, INSR, GLG1, SRPX2, FURIN, FSTL4, IGFBP7, ACVRL1, IL2RG, FGFR1, A0A5F7ZRN1, IL1R2, ZNF346, IGFBP5, COL1A1,
ITGB3, SEC61B, FGFRL1, ITGA6, NTRK2, IL6R, IGFBP3, COL4A1, KLB, SCN5A, FGFR2, TGFBR2, NLRP7, LTBP4, IGFALS, KL, NGFR, WFIKKN2, NTRK1, PDGFA, ENG, API5, ITGAV, SNRPA1, HAX1,
COL3A1, HYAL2, EGFR, TRIM16, WFIKKN1, COL5A1, NTRK3, KAZALD1, TWSG1, LRRC32, VASN, IGFBP1, COL2A1, CEP57, IL9R, PDGFB, ITGB4, SORT1, FIBP, IL2RB, FGFR3, TGFBR3, IGF2R, COL6A1, PDGFRA,
NRROS, PDGFRB, IGFBP6, IL2RA, TGFB3, LTBP1, TSKU, IGFBPL1
